KCNAB3 (Homo sapiens): relations recorded in curated interaction databases

KCNAB3 interacts with APP (BioGRID) [PMID 21832049]; DHPS (IntAct/BioGRID) [PMID 26186194, 28514442]; GMDS (IntAct/BioGRID) [PMID 32296183]; HDAC6 (IntAct/BioGRID) [PMID 26186194, 28514442, 33961781]; KCNAB2 (IntAct/BioGRID) [PMID 26186194, 28514442, 33961781]; MAD1L1 (IntAct/BioGRID) [PMID 26186194, 28514442, 33961781]; MAPK8 (IntAct/BioGRID) [PMID 26186194, 28514442, 33961781]; NEDD4L (BioGRID) [PMID 19953087]; PLEKHF2 (IntAct/BioGRID) [PMID 32296183]; SPDL1 (BioGRID) [PMID 30258100].